Organism: Danio rerio
Source: FishEnrichr library GO Cellular Component 2018
Set type: genes annotated to a Gene Ontology cellular component

Genes (68):
- bms1 (BMS1 ribosome biogenesis factor)
- bop1 (BOP1 ribosomal biogenesis factor)
- bysl (bystin like)
- dcaf13 (ddb1 and cul4 associated factor 13)
- ebna1bp2 (EBNA1 binding protein 2)
- eif6 (eukaryotic translation initiation factor 6)
- emg1 (EMG1 N1-specific pseudouridine methyltransferase)
- fbl (fibrillarin rRNA 2'-O-methyltransferase)
- fbxw11a (F-box and WD repeat domain containing 11a)
- fbxw11b (F-box and WD repeat domain containing 11b)
- fbxw8 (F-box and WD repeat domain containing 8)
- fcf1 (FCF1 rRNA-processing protein)
- ftsj3 (FtsJ RNA 2'-O-methyltransferase 3)
- heatr1 (HEAT repeat containing 1)
- imp3 (IMP U3 small nucleolar ribonucleoprotein 3)
- imp4 (IMP U3 small nucleolar ribonucleoprotein 4)
- kri1 (KRI1 homolog)
- krr1 (KRR1 small subunit processome component homolog)
- las1l (LAS1 like ribosome biogenesis factor)
- ltv1 (LTV1 ribosome biogenesis factor)
- mak16 (MAK16 homolog (S. cerevisiae))
- mphosph10 (M-phase phosphoprotein 10 (U3 small nucleolar ribonucleoprotein))
- ngdn (neuroguidin, EIF4E binding protein)
- nip7 (NIP7 nucleolar pre-rRNA processing protein)
- nob1 (NIN1 (RPN12) binding protein 1 homolog)
- noc4l (nucleolar complex associated 4 homolog)
- nol10 (nucleolar protein 10)
- nol6 (nucleolar protein 6 (RNA-associated))
- nop56 (NOP56 ribonucleoprotein homolog)
- nop58 (NOP58 ribonucleoprotein homolog (yeast))
- nsa2 (NSA2 ribosome biogenesis homolog (S. cerevisiae))
- pdcd11 (programmed cell death 11)
- pes1 (pescadillo ribosomal biogenesis factor 1)
- ppan (peter pan homolog)
- pwp2h (PWP2 small subunit processome component)
- riok1 (RIO kinase 1 (yeast))
- riok2 (RIO kinase 2 (yeast))
- riok3 (RIO kinase 3 (yeast))
- rpf1 (ribosome production factor 1 homolog)
- rps7 (ribosomal protein S7)
- rrp1 (ribosomal RNA processing 1)
- rrp15 (ribosomal RNA processing 15 homolog)
- rrp36 (ribosomal RNA processing 36)
- rrp9 (ribosomal RNA processing 9, U3 small nucleolar RNA binding protein)
- rrs1 (ribosome biogenesis regulator 1 homolog)
- rsl1d1 (ribosomal L1 domain containing 1)
- si:dkey-251i10
- snu13a (SNU13 homolog, small nuclear ribonucleoprotein a (U4/U6.U5))
- snu13b (SNU13 homolog, small nuclear ribonucleoprotein b (U4/U6.U5))
- srfbp1 (serum response factor binding protein 1)
- tbl3 (transducin beta like 3)
- tsr1 (TSR1 ribosome maturation factor)
- utp11 (UTP11 small subunit processome component)
- utp18 (UTP18 small subunit processome component)
- utp20 (UTP20 small subunit processome component)
- utp23 (UTP23 small subunit processome component)
- utp25 (UTP25 small subunit processor component)
- utp3 (UTP3 small subunit processome component)
- utp4 (UTP4 small subunit processome component)
- utp6 (UTP6 small subunit processome component)
- wdr12 (WD repeat domain 12)
- wdr3 (WD repeat domain 3)
- wdr36 (WD repeat domain 36)
- wdr37 (WD repeat domain 37)
- wdr46 (WD repeat domain 46)
- wdr74 (WD repeat domain 74)
- znf593 (zinc finger protein 593)
- znf622 (zinc finger protein 622)

Gene list: preribosome (GO:0030684)
